negative regulation of intestinal epithelial cell development (GO:1905299)
Homo sapiens, miEAA, GO Annotations mature

microRNAs (1):
hsa-miR-29b-3p
